Organism: Homo sapiens
Source: GenCC gene-disease validity submissions

Genes (1):
- DSPP (dentin sialophosphoprotein): supportive (autosomal dominant, Orphanet); definitive (autosomal dominant, G2P) PMID:11175779 PMID:11175790

Disease: dentinogenesis imperfecta type 2
Identifier: MONDO:0007441
